Relations of Homo sapiens NLRC5 in curated interaction databases, through Pathway Commons

NLRC5 interacts with BMI1 (BioGRID) [PMID 36194200]; BRD3 (BioGRID) [PMID 30554943]; CALCOCO2 (BioGRID) [PMID 36126167]; CHUK (IntAct/BioGRID) [PMID 20434986]; CUL2 (BioGRID) [PMID 36126167]; HNRNPL (BioGRID) [PMID 28611215]; HSPA8 (BioGRID) [PMID 33961781]; IFIH1 (BioGRID) [PMID 20434986]; IKBKB (IntAct/BioGRID) [PMID 20434986]; KPNA1 (IntAct) [PMID 34782627]; KPNA6 (IntAct) [PMID 34782627]; NDUFAF7 (BioGRID) [PMID 33961781]; NSD2 (BioGRID) [PMID 35230972]; RIGI (BioGRID) [PMID 20434986]; SQSTM1 (BioGRID) [PMID 36126167]; TOLLIP (BioGRID) [PMID 36126167]; TOP3B (BioGRID) [PMID 35748872]; VIRMA (BioGRID) [PMID 29507755].